# VEZF1 (vascular endothelial zinc finger 1)

Organism: Homo sapiens
Source: ChEA3 tissue library, all tissues
Content: genes co-expressed with the factor in samples of this tissue

Co-expressed genes (300):
AC007318.5, MYH15, CSNK2A3, CAAP1, GTF2F1, DYRK3, RP1-21O18.3, RACGAP1, OR52D1, HSP90AB2P, MARCKSL1P1, TWNK, ARRB1, ATG4A, EXOSC3P1, DDX31, RPL23P4, RP3-437C15.1, CBX1, VDAC2P3, ARF3, KIF18A, SERBP1P5, OR51I1, OR51Q1,
NRF1, RP11-211A18.1, RP11-350E12.5, MRPL50P2, CDK2AP2P2, LRIG2, ZNF462, IPO7P2, DNASE2B, RP11-247I13.6, SPIRE1, ZNF555, SPAG9, NOM1, ANKRD13C-DT, STX18, FZD3, PRDX2P4, RP11-371A22.1, ATMIN, TYRO3P, ARPIN, RPL21P54, RCN2, GNAI1,
YBX1P1, SMAD5, TUBD1, STAM, QSER1, QTRT2, CHD7, SOX2, FAM241B, WNT16, H3-3A, SSRP1, RP11-334A14.2, TMEM232, MSI2, CTD-2017C7.3, AP3S1, TSLIG2, PDP1, CIBAR1, ZFHX4, CH17-296N19.1, TARDBP, DIPK2A, MED13L,
NCBP1, SOX9, ZNF805, RP11-419L20.2, KANSL1, CEP97, RP13-685P2.7, HES1, RP11-166B2.1, DHX36, TAF9B, ERHP1, SCYL2, CBX5, DNALI1, UBA5, ABL2, SP1, TCEAL9, MID1, NR1D2, CCDC117, TIA1, DCC, SLC44A3-AS1,
SIRT7, SEC24B, ZNF101P2, EXOC5, TMX2P1, KIF15, RP11-24M17.3, BRD7P4, HSPA8P14, CHDH, ZNF521, DPYSL5, SMS, SMARCE1, PLA2G2F, HSP90AA1, NAA35, ZNF197, TMSB15A, ZKSCAN2, PTRH2, POU3F4, RFX3, ZNF24, RSF1,
HMGB1P39, MSANTD3-TMEFF1, SRGAP3, UBE2E3, PLCH1, ST8SIA2, CNPY1, FXR1, LHX5, ENAH, SNRNP48, HNRNPA1P14, ERCC6L2, KIF11, NECTIN3, ANKRD6, ANKRD36BP1, MTND1P3, TOP2A, DMRT2, FOXA2, MAP6, CCNJ, MEX3A, AC254944.1,
IFT81, CCNI, FNBP1L, DIS3, PLAC8L1, RP11-690G19.4, SUMO2, SOX4, EPHA3, RP11-244F12.1, NSD3, CC2D2A, HP1BP3, PCGF2, PHIP, GAREM2, MLF1, POU3F2, ACYP1, SMN2, HSPE1P11, KLF7, SPRY1, AP1S1, GTSE1,
KAT6B, CREB1, ZMYND11, EPHB1, CAPRIN1, PRC1, CDH2, KLHDC8A, KMT2E, RIMBP3B, NBEAL1, TUBB3, ZSWIM6, RP11-232D9.1, KATNAL1, ETF1P1, SPATA46, DDX6, G2E3, TUBA1A, ELAVL4, GRK7, GATAD2B, TUBB2B, CCNT2,
TAOK1, DCAF7, ZNF664, AUTS2, NR2F1, CNTNAP3P2, PLK1, BRD7, MAGED4B, WSB1, PFN2, TCF12, ZBTB14, DYNC1I2, CATSPER3, COMMD2, HSPA13, MIB1, PCBP2P1, RBP1, TEAD1, JPT1, PCBP4, SLTM, VANGL2,
ARID2, TIPE1, CEP290, VDAC2P1, FKBP4P1, ZNF423, POLR1A, HUNK, MAP2, SNAPC3, TCF7L2, HNRNPA1, SENP6, FUBP1, QKI, CTB-50L17.2, DDAH2, CCDC14, ODC1, ABI2, CACHD1, TUBB, ANKRD50, ACBD3, CCNT1,
SLCO6A1, APBB2, ZNF532, EPHB2, PA2G4P4, HAUS6P1, SIX4, HSPD1P11, KIF1B, ZC2HC1A, USP17L7, LRRN1, KIF21A, SETD6, KIF5B, IGFBPL1, SMARCA5, MAGI1, GLI2, EDNRB, CNN3, KIF4A, RXYLT1, MED13, MAP1B,
NAA15, RP11-603J24.9, ARHGAP12, JAM3, PSEN1, GLCE, VBP1, SOX21, HMGB2, ZDHHC21, VPS26A, EPB41L5, INTS2, TPGS2, AC011043.2, AC011841.1, KCTD3, KIAA0232, RSRC2, SERBP1P6, FBXO21, HDAC2, RP11-1264N5.1, KHDRBS1, NKAIN4
